6-O-phosphono-beta-D-mannopyranose
Homo sapiens, DSigDB

Evidence: text mining of abstracts

Genes named with it (10):
- F3 (coagulation factor III, tissue factor): PMID 22264539, 22493256, 24407285, 20159602, 22907655
- RNASEH2A (ribonuclease H2 subunit A): PMID 21875948, 22264539, 20067992, 20159602, 23478262, 22022230
- PMM2 (phosphomannomutase 2): PMID 21539312, 21539312, 21949237, 21949237, 22956764, 20661555
- NLK (nemo like kinase): PMID 21539312, 21058398, 21949237, 21949237, 22956764, 21683706
- OS9 (OS9 endoplasmic reticulum lectin): PMID 20118070, 21723917, 20816211, 23356641, 19914915
- IGF2R (insulin like growth factor 2 receptor): PMID 20028034, 20615935, 22511630, 21640079, 22369936, 23495048
- ARTN (artemin): PMID 21421921, 21730062, 22708738, 24740878, 21949853, 22884962
- ARSA (arylsulfatase A): PMID 23399673, 24573272, 19864504, 21454621, 20472886
- IGF2 (insulin like growth factor 2): PMID 22681933, 23197533, 23197533, 24266751, 21672540, 23468951
- PGRMC1 (progesterone receptor membrane component 1): PMID 22155551, 23290006, 20564206, 22264539, 23162002, 19795375
